Organism: Homo sapiens
Source: Harmonizome dataset HMDB Metabolites of Enzymes
Set type: metabolite
Association: protein-metabolite associations by manual literature curation
Measurement: association by literature curation

Genes (108):
AGK AKAP13 ARAF ARHGAP29 ARHGAP45 ARHGEF2 ARHGEF28 AWAT1 AWAT2 BRAF CDC42BPA CDC42BPB CDC42BPG CDIPT CDS1 CDS2 CEL CHPT1 CIT DAGLA DAGLB DEF8 DGAT1 DGAT2 DGAT2L6
DGKA DGKB DGKD DGKE DGKG DGKH DGKI DGKK DGKQ GAL3ST1 GMIP KSR1 KSR2 LIPC LIPE LIPF LIPG LPL MOGAT1 MOGAT2 MOGAT3 MYO9B PCYT1A PGS1 PITPNM1
PLCB1 PLCB2 PLCB3 PLCB4 PLCD1 PLCD3 PLCD4 PLCE1 PLCG1 PLCG2 PLCH1 PLCH2 PLCZ1 PLEKHM1 PLEKHM3 PLPP1 PLPP2 PLPP3 PNLIP PNLIPRP1 PNLIPRP2 PNLIPRP3 PNPLA2 PNPLA3 PNPLA4
PRKCA PRKCB PRKCD PRKCE PRKCG PRKCH PRKCI PRKCQ PRKCZ PRKD1 PRKD2 PRKD3 RAF1 RAPGEF2 RASGRP1 RASGRP2 RASGRP4 RASSF1 ROCK1 ROCK2 SGMS1 SGMS2 SLC27A1 STAC3 TNS2
TRPC3 TRPC6 TRPC7 UNC13A UNC13B UNC13C VAV2 VAV3

Gene set: DG(18:2n6/0:0/22:4n6)
Link: http://www.hmdb.ca/metabolites/HMDB56288
